Organism: Caenorhabditis elegans
Source: WormEnrichr library GO Molecular Function AutoRIF
Set type: genes linked to the term through PubMed papers that mention both

Genes (38):
acr-16, alfa-1, alkb-8, bli-1, brc-1, brd-1, C53H9.2, cosa-1, daf-1, daf-16, dli-1, dyn-1, egl-43, glo-3, hbl-1, hlh-30, idpp-12, lag-2, lig-4, lin-3, lin-41, mig-5, nab-1, nhr-25, nhr-67,
prkl-1, puf-8, rad-51, rml-5, sup-26, syp-3, unc-49, vang-1, vep-1, W08E12.2, W09C3.4, Y47G6A.18, Y47G6A.19

Gene list: TBP-class protein binding (GO:0017025)
